Organism: Homo sapiens
Source: Harmonizome dataset HMDB Metabolites of Enzymes
Set type: metabolite
Association: protein-metabolite associations by manual literature curation
Measurement: association by literature curation

Genes (34):
- LIPC (lipase C, hepatic type)
- CPT1A (carnitine palmitoyltransferase 1A)
- PLB1 (phospholipase B1)
- APOB (apolipoprotein B)
- LIPA (lipase A, lysosomal acid type)
- P4HB (prolyl 4-hydroxylase subunit beta)
- MOGAT3 (monoacylglycerol O-acyltransferase 3)
- LPL (lipoprotein lipase)
- APOC3 (apolipoprotein C3)
- MOGAT1 (monoacylglycerol O-acyltransferase 1)
- MOGAT2 (monoacylglycerol O-acyltransferase 2)
- MGLL (monoglyceride lipase)
- APOA5 (apolipoprotein A5)
- LIPF (lipase F, gastric type)
- CD36 (CD36 molecule (CD36 blood group))
- MTTP (microsomal triglyceride transfer protein)
- LIPG (lipase G, endothelial type)
- PNLIP (pancreatic lipase)
- APOE (apolipoprotein E)
- CETP (cholesteryl ester transfer protein)
- APOA1 (apolipoprotein A1)
- PNPLA4 (patatin like domain 4, phospholipase and triacylglycerol lipase)
- CEL (carboxyl ester lipase)
- CPT2 (carnitine palmitoyltransferase 2)
- CES1 (carboxylesterase 1)
- CPT1B (carnitine palmitoyltransferase 1B)
- PNPLA3 (patatin like domain 3, 1-acylglycerol-3-phosphate O-acyltransferase)
- APOA4 (apolipoprotein A4)
- PNLIPRP1 (pancreatic lipase related protein 1)
- LIPE (lipase E, hormone sensitive type)
- SLC27A1 (solute carrier family 27 member 1)
- PNLIPRP2 (pancreatic lipase related protein 2 (gene/pseudogene))
- DGAT1 (diacylglycerol O-acyltransferase 1)
- DGAT2 (diacylglycerol O-acyltransferase 2)

Gene set: TG(18:2(9Z,12Z)/22:4(7Z,10Z,13Z,16Z)/18:4(6Z,9Z,12Z,15Z))
Link: http://www.hmdb.ca/metabolites/HMDB52720
